ADHFE1 (Homo sapiens): relations recorded in curated interaction databases

ADHFE1 interacts with GNAQ (IntAct/BioGRID) [PMID 21988832]; H2BC21 (IntAct/BioGRID) [PMID 30021884]; LIPC (IntAct/BioGRID) [PMID 21988832].